Organism: Homo sapiens
Source: Enrichr library Rare Diseases AutoRIF ARCHS4 Predictions
Set type: genes associated with a disease
Resource: https://amp.pharm.mssm.edu/geneshot/

Genes (200):
WDR81, MAN2B1, SLC38A10, PCK2, ITGB5, TPP1, UNC93B1, AMDHD2, TICAM1, LASP1, FGFR4, ISY1-RAB43, BCL9L, SEC61A1, SRXN1, KDELR1, IRAK1, TNIP1, ABCD1, SURF4, TMEM51, MAPK13, MGAT4B, CLCN7, MVP,
GNB2, ABCC3, SLC12A7, TFE3, LRP5, RAB20, PLXNB2, AP5Z1, MGAT1, INPPL1, IL13RA1, LAMP1, RRBP1, RAB17, ZDHHC7, KIAA2013, STXBP2, SLC39A7, CTSD, TNFRSF1A, GAA, NR1H4, ARHGEF16, MLXIPL, CTSA,
VAV2, SLC16A3, CHMP4B, SLC10A3, PACSIN2, VASP, PDXK, HM13, TMEM127, GAK, CTSZ, NOMO2, SPHK1, USF2, TNS3, TMEM63B, GRAMD1A, RAB35, TTYH3, TPD52L2, TPCN1, ANXA11, GRN, MYO9B, CAPN1,
AKT1S1, TMEM259, RAB5C, LGALS3BP, CHPF, FBRS, AGFG2, ZNF865, PCNX3, SDF4, MGRN1, CD68, LRP10, PGAP6, INF2, ESRRA, CXCL16, KLF16, TMEM37, BCL3, TGOLN2, SH3BP1, TAOK2, ACP2, SEPTIN9,
SLC15A3, PSAP, OSGIN1, TNFRSF14, CORO1B, CHPF2, RXRA, CERS2, IFI30, TM9SF4, PNPLA6, ATP6AP1, TMBIM1, SLC27A4, SEMA4G, MOGS, LSR, SLC5A9, SLC67A1, VAC14, ARHGEF10L, STK40, CEBPB, SEPHS2, FTL,
SQSTM1, VPS37C, ANPEP, ERGIC1, ZDHHC5, SLC4A2, EPS8L2, SERINC2, PPARD, POR, GRINA, WDR1, GNS, NINJ1, SRC, SCAMP2, ZYX, GBA1, FURIN, CANT1, METRNL, ARAP1, HS1BP3, NACC1, SELENOP,
TRIM25, ARFGAP1, TMEM214, BAX, NCOR2, KHNYN, NUCB1, NOMO1, MAPKAPK2, CAPNS1, SCAF1, C2, ARHGEF11, TSPAN4, PLCB3, CAPN15, HEXB, FCGRT, ELF4, MAP3K11, OGFR, SBNO2, NAGLU, ABCC1, PRKCD,
ABHD12, NECTIN2, TOM1, P4HB, AKT1, SLC43A2, CTSB, IKBKG, CYP27A1, MINK1, APH1A, RAB1B, HNF4A, CLPTM1, MYO1C, CD151, PLEKHO2, CTDSP1, ERF, DNM2, CD14, CENPB, SECTM1, TCIRG1, FOXP4

Gene list: Glycogen storage disease type 1A
